# digestive system duct

Organism: Danio rerio
Source: FishEnrichr library Phenotype GeneRIF
Set type: genes linked to the term through PubMed papers that mention both

Genes (12):
septin7b cftr met jag2b fgf10a jag1b sox32 anxa4 vps33b sox9b neurod1 atp6ap2
